Organism: Nakaseomyces glabratus CBS 138
Source: Gene Ontology annotations
Aspect: molecular function
Evidence codes: IEA electronic annotation

Genes annotated directly (1):
- CAGL0J02244g: enables, IEA

GO term: mannose-6-phosphate isomerase activity
Catalysis of the reaction: D-mannose 6-phosphate = D-fructose 6-phosphate.
Identifier: GO:0004476
Parent terms: is a intramolecular oxidoreductase activity, interconverting aldoses and ketoses
